Set: TG(20:2n6/20:4(8Z,11Z,14Z,17Z)/20:3n6)
Species: Homo sapiens
Database: Harmonizome dataset HMDB Metabolites of Enzymes
Link: http://www.hmdb.ca/metabolites/HMDB53590
Set type: metabolite
Association: protein-metabolite associations by manual literature curation
Measurement: association by literature curation

Genes (34):
PNLIPRP2 PNPLA4 LIPC LIPA APOB APOE CES1 MOGAT2 CD36 SLC27A1 CPT2 MTTP APOA4 LIPG CPT1B LIPF PLB1 APOA5 PNLIPRP1 CETP DGAT1 CPT1A APOA1 DGAT2 PNLIP
LPL MOGAT3 P4HB PNPLA3 LIPE MGLL APOC3 MOGAT1 CEL
